Gene set: phosphotyrosine residue binding
Species: Homo sapiens
Database: Harmonizome dataset GO Molecular Function Annotations 2025
Link: http://amigo.geneontology.org/amigo/term/GO:0001784
Set type: molecular function
Association: gene-molecular function associations from curated gene annotations
Measurement: association by literature curation

Genes (39):
- ABL1 (ABL proto-oncogene 1, non-receptor tyrosine kinase)
- ABL2 (ABL proto-oncogene 2, non-receptor tyrosine kinase)
- BCAR3 (BCAR3 adaptor protein, NSP family member)
- CRK (CRK proto-oncogene, adaptor protein)
- CRKL (CRK like proto-oncogene, adaptor protein)
- FGR (FGR proto-oncogene, Src family tyrosine kinase)
- GRAP (GRB2 related adaptor protein)
- GRAP2 (GRB2 related adaptor protein 2)
- GRB2 (growth factor receptor bound protein 2)
- HCK (HCK proto-oncogene, Src family tyrosine kinase)
- IRS1 (insulin receptor substrate 1)
- LCK (LCK proto-oncogene, Src family tyrosine kinase)
- LDLRAP1 (low density lipoprotein receptor adaptor protein 1)
- MMACHC (metabolism of cobalamin associated C)
- NCK2 (NCK adaptor protein 2)
- PFN1 (profilin 1)
- PIK3R1 (phosphoinositide-3-kinase regulatory subunit 1)
- PIK3R2 (phosphoinositide-3-kinase regulatory subunit 2)
- PIK3R3 (phosphoinositide-3-kinase regulatory subunit 3)
- PLCG2 (phospholipase C gamma 2)
- PTPN11 (protein tyrosine phosphatase non-receptor type 11)
- PTPN3 (protein tyrosine phosphatase non-receptor type 3)
- PTPN5 (protein tyrosine phosphatase non-receptor type 5)
- PTPN6 (protein tyrosine phosphatase non-receptor type 6)
- SAMSN1 (SAM domain, SH3 domain and nuclear localization signals 1)
- SEPSECS (Sep (O-phosphoserine) tRNA:Sec (selenocysteine) tRNA synthase)
- SH3BP2 (SH3 domain binding protein 2)
- SHB (SH2 domain containing adaptor protein B)
- SHC1 (SHC adaptor protein 1)
- SHC3 (SHC adaptor protein 3)
- SHD (Src homology 2 domain containing transforming protein D)
- SHE (Src homology 2 domain containing E)
- SHF (Src homology 2 domain containing F)
- STAP1 (signal transducing adaptor family member 1)
- SYK (spleen associated tyrosine kinase)
- SYNGAP1 (synaptic Ras GTPase activating protein 1)
- VAV1 (vav guanine nucleotide exchange factor 1)
- VAV2 (vav guanine nucleotide exchange factor 2)
- YES1 (YES proto-oncogene 1, Src family tyrosine kinase)
